Organism: Rattus norvegicus
Source: Rat Genome Database disease ontology annotations
Evidence codes: ISO sequence orthology; ISS sequence or structural similarity

Genes annotated directly (6):
- Hgsnat (heparan-alpha-glucosaminide N-acetyltransferase): ISO from CTD; ISO from ClinVar PMID:16199547
- Coasy (Coenzyme A synthase): susceptibility, ISO PMID:11153910
- Gns (glucosamine (N-acetyl)-6-sulfatase): ISO from ClinVar PMID:12573255; ISO PMID:12573255; ISO from CTD PMID:3391615; 1 more
- Sgsh (N-sulfoglucosamine sulfohydrolase): ISO from CTD; ISO from ClinVar PMID:10521831; ISO from ClinVar PMID:21204211; 1 more
- Naglu (N-acetyl-alpha-glucosaminidase): ISO from CTD; ISO from ClinVar PMID:10094189; ISO PMID:10588735; 4 more
- Ids (iduronate 2-sulfatase): ISO from ClinVar PMID:25741868

Further genes annotated to more specific terms (2):
Pak3 Mok

Disease: mucopolysaccharidosis III
A mucopolysaccharidosis characterized by a deficiency of the lysosomal enzyme resulting in incomplete breakdown of the heparan sulfate sugar chain.
Identifier: DOID:12801
Synonyms: acetyl CoA:alpha glucosaminide N-acetyltransferase deficiency; heparan sulfate sulfatase deficiency; Mucopolysaccharidosis 3; mucopolysaccharidosis, MPS-III; N-acetyl-alpha-D-glucosaminidase deficiencies; N Acetyl alpha D Glucosaminidase Deficiency
Parent terms: is a mucopolysaccharidosis
Child terms with annotated genes: mucopolysaccharidosis type IIIC (1); mucopolysaccharidosis type IIIB (2); mucopolysaccharidosis type IIIA (2); mucopolysaccharidosis type IIID (2)
